MP_ABNORMAL_MASSETER_MUSCLE_MORPHOLOGY
Mus musculus, MSigDB 2026.2.Mm, Mammalian Phenotype Ontology

any structural anomaly of the masticatory muscle of posterior cheek with origin from the inferior border and medial surface of the zygomatic arch, with insertion into the lateral surface of the ramus of the mandible, with nerve supply from the masseteric nerve, and whose action closes the jaw during chewing

Exact source: MP:0004235

Members (6):
- Csf1 (colony stimulating factor 1 (macrophage))
- Tbx1 (T-box 1)
- Ighmbp2 (immunoglobulin mu DNA binding protein 2)
- Pak1ip1 (PAK1 interacting protein 1)
- Ednra (endothelin receptor type A)
- Hoxb1 (homeobox B1)
